nephronophthisis
Homo sapiens, DISEASES (Jensen lab), knowledge channel; confidence from 1 to 5

A kidney disease that is characterized by a chronic tubulointerstitial nephritis that progress to terminal renal failure during the second decade (juvenile form) or before the age of 5 years (infantile form) resulting from dysfunction of ciliary proteins (ciliopathy).

Identifier: DOID:12712
Synonyms: medullary cystic disease; medullary cystic kidney
Parent terms: is a autosomal recessive disease; is a cystic kidney disease

Genes annotated directly: confidence 5, MedlinePlus | confidence 4, UniProtKB-KW (13):
NEK8 ZNF423 WDR19 NPHP1 TTC21B GLIS2 INVS NPHP3 CEP164 TMEM67 CEP83 ANKS6 NPHP4

Genes annotated directly: confidence 4, UniProtKB-KW (9):
- CEP290 (centrosomal protein 290)
- DCDC2 (doublecortin domain containing 2)
- IFT54 (intraflagellar transport 54)
- IQCB1 (IQ motif containing B1)
- MAPKBP1 (mitogen-activated protein kinase binding protein 1)
- SDCCAG8 (SHH signaling and ciliogenesis regulator SDCCAG8)
- SLC41A1 (solute carrier family 41 member 1)
- UMOD (uromodulin)
- XPNPEP3 (X-prolyl aminopeptidase 3)
